microRNA: gga-miR-6652-5p
Species: Gallus gallus
Database: miRDB v6.0
Method: targets predicted by MirTarget, scored from 50 to 100; a score above 80 is most likely real

Predicted targets, score 80 to 90 (10):
AAMDC, BCL11A, E2F7, GPR19, PIBF1, RALGPS1, SIAH1, SLC25A16, SRPX2, TOR1A

Predicted targets, score 90 to 100 (7):
ZCCHC17, DGKA, CHDSD, AP4S1, NBEA, MAP1LC3A, SLC7A6OS

Transcript models since retired from RefSeq, score 80 or more (6):
XM_015277523, XM_015277530, XM_015292417, XM_015297528, XM_015297529, XM_015297530
